C-5 sterol desaturase activity
Saccharomyces cerevisiae S288C, Gene Ontology annotations

Catalysis of the reaction: 5,7,24(28)-ergostatrienol + O2 + NADPH = 5,7,22,24(28)-ergostatetraenol + 2 H2O + NADP+.

Identifier: GO:0000248
Synonyms: sterol-C5-desaturase activity
Parent terms: is a sterol desaturase activity
Aspect: molecular function
Evidence codes: IBA biological aspect of ancestor; IDA direct assay; IMP mutant phenotype

Genes annotated directly (1):
- ERG3 (C-5 sterol desaturase): enables, IMP (part of ergosterol biosynthetic process; has input episterol; has output ergosta-5,7,24(28)-trien-3beta-ol) PMID:1864507; IDA PMID:34600; IBA
